# pelvic fin development

Organism: Danio rerio
Source: ZFIN single-gene phenotypes, by affected structure or process
Aspect: biological process

The process whose specific outcome is the progression of the pelvic fin over time, from its formation to the mature structure.

Genes whose perturbation gives this phenotype (1):
- tbx4 (T-box transcription factor 4): (disrupted) tbx4<mq6/mq6> ZDB-PUB-110316-23

Identifier: GO:0033340
Parent terms: is a fin development; is a limb development
Child terms with annotated genes: pelvic fin morphogenesis (1)
